# VEGFR3 (fms related receptor tyrosine kinase 4)

Organism: Homo sapiens
Source: KEA3, The Kinase Library library
Content: substrates predicted from peptide-array kinase motifs

Predicted substrates (83):
ABLIM3 ACLY ADD2 AFAP1L2 AFDN AHNAK AK7 ALOX5 AP2B1 ARHGAP35 BCLAF1 CBLB CCDC50 CD22 CD226 CSF2RB DDR1 DDR2 DDX41 DLG3 DSC2 EIF1 EIF1B ELMO2 EML4
EPHA7 EPPK1 ERBIN FLT3 GTF2I HDAC1 HDAC3 HNRNPR IFNAR1 IL2RB IRS4 JAK3 KCTD12 KDR KIT LAX1 LRBA LURAP1L MELK MET MRPS27 NDUFS6 NEDD9 NIPSNAP1 NOX4
NOX5 NTRK1 NTRK2 NTRK3 PLEKHA6 PPP1R12A PPP2CA PRRC2C PTK2B PTPN11 RBM14 RIPK1 SEC14L2 SEC14L3 SHROOM1 SLITRK4 SRSF10 SUV39H2 SYNCRIP THEMIS THRB TLK1 TLK2 TLN1 TMOD3
TRIOBP TRPC6 TRPV4 TUBGCP5 TUT7 TYK2 UBAP2L ZFYVE16
